Organism: Canis lupus familiaris
Source: Gene Ontology annotations
Aspect: biological process
Evidence codes: IEA electronic annotation

Genes annotated directly (3):
- MYD88 (MYD88 innate immune signal transduction adaptor): involved in, IEA
- TLR2 (toll like receptor 2): involved in, IEA
- RELA (RELA proto-oncogene, NF-kB subunit): involved in, IEA

GO term: toll-like receptor TLR6:TLR2 signaling pathway
The series of molecular signals initiated by a ligand binding of a heterodimeric TLR6:TLR2 complex, followed by transmission of the signal by the activated receptor, and ending with the regulation of a downstream cellular process, e.g. transcription.
Identifier: GO:0038124
Synonyms: TLR2:TLR6 signaling pathway; toll-like receptor TLR6:TLR2 signalling pathway
Parent terms: is a toll-like receptor signaling pathway
